GO term: oxidoreductase activity, acting on paired donors, with incorporation or reduction of molecular oxygen, NAD(P)H as one donor, and incorporation of one atom of oxygen
Species: Candida parapsilosis CDC317
Database: Gene Ontology annotations
Description: Catalysis of an oxidation-reduction (redox) reaction in which hydrogen or electrons are transferred from NADH or NADPH and one other donor, and one atom of oxygen is incorporated into one donor.
Identifier: GO:0016709
Parent terms: is a monooxygenase activity; is a oxidoreductase activity, acting on paired donors, with incorporation or reduction of molecular oxygen
Child terms with annotated genes: N,N-dimethylaniline monooxygenase activity (8); 3-hydroxybenzoate 6-monooxygenase activity (1); 4-hydroxybenzoate 1-hydroxylase activity (1)
Aspect: molecular function
Evidence codes: IEA electronic annotation

Genes annotated directly (1):
- COQ6 (putative N,N-dimethylaniline monooxygenase): enables, IEA

Further genes annotated to more specific terms (10):
- CPAR2_103140 (flavin-containing monooxygenase)
- CPAR2_103150 (flavin-containing monooxygenase)
- CPAR2_104940 (uncharacterized protein)
- CPAR2_207090 (flavin-containing monooxygenase)
- CPAR2_207100 (flavin-containing monooxygenase)
- CPAR2_207110 (flavin-containing monooxygenase)
- CPAR2_207130 (flavin-containing monooxygenase)
- CPAR2_807180 (uncharacterized protein)
- MNX1
- MNX2
